Organism: Rattus norvegicus
Source: Gene Ontology annotations
Aspect: biological process
Evidence codes: IBA biological aspect of ancestor; IDA direct assay; IEA electronic annotation; ISO sequence orthology

Genes annotated directly (5):
- Slc3a2 (solute carrier family 3 member 2): involved in, IDA PMID:9480885; IBA; ISO
- Slc6a14 (solute carrier family 6 member 14): involved in, IDA PMID:22561015
- Slc7a4 (solute carrier family 7, member 4): involved in, ISO
- Slc7a5 (solute carrier family 7 member 5): involved in, IEA; ISO
- Slc7a8 (solute carrier family 7 member 8): involved in, IEA; ISO

GO term: L-leucine import across plasma membrane
The directed movement of L-leucine from outside of a cell, across the plasma membrane and into the cytosol.
Identifier: GO:1903801
Synonyms: L-leucine import into cell; leucine uptake
Parent terms: is a L-leucine transport; is a amino acid import across plasma membrane; is a L-alpha-amino acid transmembrane transport
